Gene list: Monocyte (part 3 of 3)
Species: Homo sapiens
Database: Enrichr library Jensen TISSUES
Set type: genes or proteins expressed in a tissue or cell type
Resource: http://tissues.jensenlab.org/

Genes, continued:
PRR30, LMNA, ABR, FHL3, DDX27, UTP6, TRIP4, VAPB, MIIP, FGFR3, TCEAL3, MT-ND6, GSTO1, OTC, CUL7, CACYBP, GGACT, RIPOR3, RPS15, AK7, FAM184A, SLC30A8, EXOC5, CD33, PFN1,
CD163, MGLL, CFLAR, COX7B, TAFA4, SRP9, LPP, PTMS, ABCA13, HSF4, GNG5, SEPTIN6, UXT, RRAGA, BRWD3, MYC, ANP32B, KIF5B, ZMPSTE24, CEP104, CD180, VPS26C, ANKMY2, SNRK, ECE1,
CNN2, RCOR3, ZNF384, RBM7, REG3G, MAGED2, PI16, HSPA9, HSD17B12, F5, LIN28B, MSH2, LY86, POLR3H, EEF1B2, RPS6KA2, RIOX2, HYOU1, H2BC4, APOL1, SRGN, DMAC2, DMXL2, GADD45GIP1, PRTN3,
CT45A2, RPS18, KLC1, AP5Z1, NDUFAF5, IRF7, EIF2B3, DBP, TFCP2L1, MOB1A, CANX, MTHFD1, FCF1, ADAMTS18, TBC1D22A, NT5C3B, RBPJL, PDXK, XPO4, RCN2, AHCYL1, ARHGEF2, CZIB, ACSL4, LMAN2L,
SLK, CAPZB, WSB2, ASB13, PDGFRA, ARFGAP2, PEA15, DDX21, IGSF5, PGAM2, HLA-B, HEBP2, PLAAT4, NARF, COX7A2L, RPSA, BTG1, ALDH4A1, GNAT3, PRPS1L1, ZWILCH, GNG2, AGA, RALGAPB, SELENOO,
ADD1, SMAD5, RAN, TST, MAP7D3, TNFRSF1B, PPWD1, TAF2, ECM1, MTRFR, CNTN4, YBX1, MRPL54, LPCAT1, ALK, PHACTR1, MTCH1, CLSTN1, MCFD2, MIDN, SRSF4, RABEPK, MRM2, SEPTIN8, CNTROB,
PCID2, LSM2, ANKRD20A1, GRN, ATP6V0D1, CRACDL, CBX6, ZBTB9, DNAJA2, IDH3G, MFAP1, TMEM63A, NINL, COX5B, VCPIP1, NFE2, BEND5, CD55, ANAPC1, MMS19, MIX23, RPLP1, EVL, RPL15, JMJD1C,
SLC7A5, PHF20, CMTR1, PQBP1, CCDC83, EPHX1, MTIF3, RECQL, MARCHF4, SMYD5, ADAM9, ARF5, PPP4C, GFOD1, ICOSLG, USP17L20, CDK14, LZTR1, VAV2, APOC3, HSD17B4, PFDN5, TCF20, IRF8, OCA2,
NAMPTP1, IPO8, VRK3, LGALS3BP, FAM20B, EPX, AC115618, C2CD2L, MED28, FAM117A, ACIN1, MMUT, SLC2A1, RBMX2, CENPH, TIMP1, AK3, ATPAF2, F7, SERPING1, MTA2, STXBP3, VPS25, COXFA4, FTSJ1,
PRPF18, ZNF800, CNPY3, EIF4A3, YWHAQ, GTF3C1, LARP1, PSMC5, RNF38, IST1, CHPF2, ARL17B, FAM78A, CA2, RSRP1, RCAN1, STAM, ANKRD10, TRIM8, MARCHF6, TSPYL2, CAST, RBPJ, PFDN1, KRT17,
EXOSC5, SULT1A2, GIMAP2, LUC7L2, MMP19, APRT, PDLIM1, GLI3, KRT75, H2AC18, POTEJ, CHPT1, SOD3, TMEM109, OAS3, TTC31, ADA, MASP2, PTRHD1, EFR3A, CAMK1D, IFI6, AP1M2, ABCF1, NAA25,
RNF31, LYSET, SLC17A8, VPS4B, CLEC12A, TRAPPC9, ZYX, SNX6, PATJ, CBR3, TRAM1, PCDH11X, SCO2, FDX1, RALGAPA1, BROX, ZNF511, SMC4, IL17RE, ACAD9, CPQ, ISL2, CTR9, PCNA, ADPRS,
UBE2B, STEAP3, NCF1, BET1, EXOC8, USP17L18, FKBP8, SERINC5, ENPP6, EIF2B5, ADCY3, ZNF202, LRRC8D, SCCPDH, AMPD3, NCF4, LPCAT2, SPTLC2, ATP5ME, HSD17B11, PNRC1, COX7A2, GRID1, PEPD, RAX2,
TMX3, OCEL1, NQO2, TECRL, GBP4, COMT, PNP, UTP23, HIBADH, PSMA8, EFL1, NEDD8, RHNO1, STEEP1, HNRNPUL1, SPATA17, CSNK1G2, MCM4, MMP24, ENC1, TMEM184C, EIF5, SIX5, APOBEC3C, SRSF9,
MRPS25, C19orf53, ICAM2, TWF2, EXOSC1, DRC2, MYO1E, FYCO1, INO80B, ADGRE1, NDRG1, ABCB7, FLT4, MYH14, SHBG, TUBA8, PDCD5, CBL, CHD6, LAT2, ZNF292, TAPBP, GNAQ, CSE1L, MAP7D1,
OSBPL2, TRAP1, LRRK2, CCDC186, PPP2R1A, GTF2F2, DIAPH1, PRKD2, DNAI3, LTF, ZNF282, PRR13, DNAJC10, RFT1, UBE2R2, PIK3R2, CAB39, TADA3, OTULIN, AZGP1, H3C10, MTHFD2, CBX5, MRPS22, MPV17L2,
CAP2, ZFAND6, PTPA, CUL5, ZMIZ1, BSDC1, CDKN1B, SEC63, RPL26, PIP4K2C, PIK3CG, VPS72, KIAA0319L, TBCE, HPF1, MMADHC, TEX264, ARIH2, SYCP3, CDIPT, TRAFD1, TMEM39B, NCOA4, RSRC2, FCN3,
MBD2, STX5, SLC39A13, NAAA, SFT2D3, MT4, ATP5F1C, EIF3J, H2BC10, PSEN2, GAB4, FANK1, ZNF621, RPL34, NDUFA9, SZRD1, NOMO1, QARS, C4BPA, A2M, NOL7, HSPA13, PABPC1L, CCND2, NMT1,
UNC119, FOS, PUS7, LILRA3, PRPF3, BMP7, MEF2D, PRKAR2B, HIP1R, TAGLN, RAP1GDS1, SLC24A4, RIN3, ZNF22, PGAM1, ODAD2, ISG15, TSSK3, LARP4B, PWP2, NSUN2, BLOC1S4, TRAPPC1, OSBPL9, H2AC1,
CHAD, DLGAP4, EPB41L1, EEA1, GSTT2B, RPS2, HSD17B10, CAP1, LRRC59, CYB561A3, HSPA1B, TMEM203, EIF1AY, RAB35, HBD, ANKRD30B, H1-4, TAPBPL, HADH, IARS1, IPO13, SERINC3, KIFC3, GLTP, GBA2,
DCAF12, HNRNPL, DAZAP1, FCER1A, MAT1A, SERPINA6, ITGAL, EOMES, PIGC, DPY30, INTS12, CBX1, TMEM123, CCDC148, RNF113A, FXR1, LSM1, CYTH2, IFITM3, PTCD1, ATP5PB, CHCHD2, PPP1R3B, TARDBP, EIF1B,
ATP5IF1, TSSC4, MIPOL1, RAB6A, AHCY, TBCD, PSMD2, USP17L25, CTDSP2, ARMC8, TM9SF4, ILRUN, SEPHS1, DTD1, ACACA, HBEGF, TCP11L2, SYN1, C1orf122, ACTG2, ELAC2, FIG4, MMRN1, CCDC157, CALML4,
YIPF4, GMFG, RNASEK-C17orf49, FAM151A, PSMB4, BCL7C, COP1, AFF1, PSMB2, PTPRE, SAFB2, RPS10, CSMD3, ZNF706, UBXN11, UBQLN4, CHMP7, HADHB, AGT, FOXP1, IDH2, UQCRC1, MED7, SMG9, LDB2,
MAN2C1, RANGRF, EDF1, CD86, AP5M1, AKAP10, DEDD2, TMEM160, GOLGA7, SCFD1, ZNF638, NONO, ARSG, WAPL, MYLK2, WDR55, FAM133A, PARP10, DYRK1A, TOP1, RFPL1, SUMF1, KLHL13, TTC8, CSRNP1,
TRIR, GALK1, SRSF5, IK, MACROH2A1, CCNG2, CX3CR1, SNW1, WDR45B, NAGLU, C14orf119, MBOAT7, QNG1, NSRP1, TUBG1, POLR1D, BLOC1S2, WFIKKN1, RHCE, PRCC, SH2D3C, NEDD4L, LYL1, IPO5, FBXW2,
PATL1, MAP4K1, IKZF4, PSMD12, RPS8, HOXB1, TMEM176A, RAB22A, ARPC3, SKIC2, UPK3B, H4C6, SEC16A, GOLGA3, NBAS, CEP128, SASH3, OPTN, CTBP1, TCF7L2, HIKESHI, DDX17, H2BC14, PTPRC, RABEP2,
DPY19L1, MGST3, CHD1, RFC5, DNMT1, RGS14, POLR2H, UBE2L6, SUSD1, TRRAP, MCTS1, KRT36, DYNC1LI2, SAT2, POTEM, ANKRD2, DDX3Y, NDUFB10, SENP6, DNAJC24, TFAP4, RBBP5, TP53I3, TLR3, RPL12,
PPP1CC, STRN4, SLC25A3, RAMP1, BCKDHA, SLC25A30, IER3, POLR2K, IQGAP2, ACP1, GP9, ATL3, DMTN, PSMB1, IFIH1, CDK4, HELZ, CTDNEP1, CDK2AP2, TSR1, MLLT10, CYTH4, LMNB2, PRPS2, RESF1,
KRT78, RMP64, B3GLCT, ZNF266, BTF3, EEF1A1, GON7, RPS26, PTPN1, RPSA2, LIMS4, CDKN2D, SLC71A2, FOXN3, RNF214, SCPEP1, DAD1, LONP2, ADGRE5, ABHD12, HMGCL, TMEM87B, BCS1L, DNAJC21, MKNK1,
GGT2P, PSMF1, SMARCD1, RPLP2, VPS41, AP2M1, GORASP2, NDRG3, MAP4K4, FIS1, CLEC2B, TRIM38, SP140L, GMPR2, XRCC4, PLEKHG6, FAF1, MRPL49, NXF1, DYNC2H1, APOC2, TMEM50A, DGKZ, TSN, MAP4K2,
ZNF394, UBAP2L, RBM4B, UBE2D1, ECPAS, INPP5B, MCM5, USP1, DUSP22, AP3B1, VCAM1, BORCS8-MEF2B, NAA20, EPHB3, XKR8, BBX, C5AR1, ATG16L2, COMMD2, ZC2HC1A, SELENOW, PLPPR2, SNX12, NDFIP1, RIPK2,
LANCL1, DGKA, PDSS1, ARL2, TMA7, C4A, RPS6KA4, CCDC174, STRN3, SF3A1, ANKRD31, PAPOLB, TBCC, CLTB, HSPBAP1, H6PD, IKBKG, VPS35, TOMM34, ITFG1, SIRT7, COG1, MTHFS, CSTF1, BTN2A2,
HECTD3, METTL14, RBM34, DAP, ZMIZ2, HBG1, NXPE1, DCAF1, PSMD11, RBM38, ISCA1, F2, CIDEB, DEFA1, ISYNA1, HLA-DRB1, ZNF324, GCSH, EIF2S3, H4C15, KRT15, PSMA5, RAVER1, RPL21, MYO18A,
RSL24D1, YTHDF2, NT5C2, ADCY4, DRAP1, CD83, ACTL8, TDRD7, POGZ, FBRS, C1D, SETD9, GET3, NDRG2, SNAP91, PAXBP1, UBQLN1, PHC1, NDUFC1, SNX4, MUC3A, OPA1, HM13, PPFIBP1, THBS3,
PNN, UGDH, LDHA, TAP2, PLEKHA2, MIMS2, RBM10, IP6K1, TREM1, STYX, PPP4R2, MAIP1, SPATA20, MRFAP1, ZNF451, ELMOD3, TSLIG2, SUPT5H, SBDS, DCAF4L1, C1orf35, GSK3A, ACO1, MAP3K3, CD1D,
C2, TPMT, SMC2, C3AR1, AKAP8, PGK1, ACLY, USP33, ALG2, PLXNB2, DNAAF5, OXSR1, CAMK2A, BORCS6, RSPH1, MYO5B, EIF2A, PDS5A, ACAT2, NPL, CARD19, PPRC1, FARSB, RAB1A, ZNF813,
RGPD1, PDXDC1, STT3B, SSR3, DHX30, HLA-DRA, PBDC1, DNAJB6, KIF26B, AHCTF1, RBM14, NOS1, EPB41L3, ACVR1B, RPL41, VBP1, POLR2C, PKP3, USP6NL, SERPINF2, USP14, CNOT1, FEM1C, H4C1, RPS25,
NFATC1, COG5, SUMO4, RETREG3, GRK6, NUP188, TUSC2, CNBP, CCER1, BRD3, CARD9, PHKG2, TSEN15, TMEM50B, APEX1, CELF4, NEFH, DPP9, ANKRD49, GRPEL1, FGD3, PCF11, PPM1M, ARHGEF11, SCO1,
RNF13, IRS2, ZCRB1, ATP2B3, DDX56, RCC1L, ZNF641, CALM3, TUBGCP6, USE1, ANXA11, RPS27L, SPECC1, CMTM7, CETN2, RRAGB, H2AC25, RNF135, TRIM7, DYNLL1, ZDHHC8, PTCD3, EIF3D, INSIG1, MGRN1,
ARIH1, ILF3, EIF4E2, KIF5C, DPYSL3, H3C3, OGN, MBP, LRSAM1, DARS1, RAB4B, GFUS, PTBP1, TPST2, CBX2, EPSTI1, PWP1, SLC41A3, GPN1, LOC101060440, PLAC8, KIF1C, PITPNB, BLCAP, VCAN,
KHDRBS3, TXNDC11, DPM3, PYHIN1, FBXL7, MRPL3, FPR2, AWAT1, ZNF710, SLC44A1, TMLHE, ARFIP1, ARHGAP35, ALYREF, PTGS1, TRIOBP, CHST11, NUBP1, BTBD16, CAPZA2, BRD8, SRC, GABARAPL3, TMEM18, ITGAV,
RERG, PPP1R7, LRRCC1, INO80, FARSA, RAB3D, SIRPA, CYBRD1, SCP2, S100A6, PRELID3B, UTP14C, SERPINA7, EFEMP1, MED17, NEU1, HCFC1R1, NANS, ARSK, MRPS33, ERAL1, LSM12, RASSF5, CHD8, MAN2A1,
TCF25, TSPYL1, SEMA4F, CALU, COPS4, KRT4, DIMT1, GAB2, POLR2J, TRAPPC11, ADPGK, TLR1, PRORP, TRIM5, STAG2, PARN, PELP1, DSE, ISCU, B2M, CCNYL1, LIPI, SPCS3, ZNRF4, MAP1LC3B2,
CIMIP2A, MAPK15, CFB, PDCD4, IKZF2, ATP5MJ, H2AZ1, RANBP9, HBE1, ANP32E, IFT52, UCMA, CILK1, PLCB2, FBXO34, PELI2, LASP1, BOLA2, FAM81B, TMED3, COX17, CAMK2G, ARF1, CAMK2N2, RICTOR,
ZSCAN29, H4C12, ITGAE, TBK1, CARD8, MTA3, PPM1A, TAF6, ATP6V1D, CCDC88A, UPP1, PTCHD3, MRPS14, MRPS7, SCYL2, BOD1L1, MBD1, NGRN, PHF11, COL4A1, RPL19, RUNX3, HHEX, ITIH1, CEBPD,
PSMA3, RNF20, PPBP, CEPT1, TRIM28, ZNF672, P4HTM, MAPK10, RTN3, ING3, MCTP1, ZDHHC20, FSTL1, PIK3CD, FGR, TMX2, TERT, MBOAT1, VIRMA, ABHD1, KCTD12, OGDHL, BTK, C11orf58, PAM,
TMEM230, TRIAP1, SPATA2L, BLVRB, KCNJ16, ARFGEF2, ZNHIT6, RALY, RABAC1, ZNF785, GALNT14, CALML3, XPOT, BPTF, ELF1, UBE2Q2, AKAP8L, NOTCH2, ZNF516, RPN2, NUMBL, LY6G5B, BRAT1, STK11IP, DNPEP,
TTC3, TMED8, HMCN1, HP1BP3, PRMT2, PHB2, SYT13, ELMOD2, NHSL2, CPSF1, SMC5, TLK1, RBMXL1, VGLL4, RAB6B, RNASEH2C, MUC19, EML6, NPEPL1, LBP, SRP72, CAPRIN1, ATIC, DLD, PRAF2,
SNRNP35, NRM, BLK, DENR, SNX30, TXNRD1, NOP58, COMMD4, SHLD2, RALBP1, VTI1A, MAK16, NDEL1, NCOA1, CCR2, HDAC6, CS, ISCA2, RBBP8, PHB1, ALDH1A2, ATP6V0A2, SMARCD2, SPRYD3, ROCK2,
NSA2, PIGV, TOMM40, VDAC3, ARL6IP4, CNP, LYPLA1, GTPBP8, PGAP6, ITPRID2, HLA-DPA1, TIMM10, EDIL3, RNASE1, LYPLA2, ZDHHC19, SLC9A6, ENO1, LRRC57, CIMIP2C, GYG1, KCTD1, MBNL2, YIPF5, NECAB3,
DOCK11, ERGIC3, CRCP, SNAP29, CCNH, APAF1, CDC42, NDUFB9, PPM1F, NACC2, TIAM1, MPIG6B, TRA2B, SNRPF, CPT1A, MTR, SORT1, ITGAM, LUC7L3, DYNLT1, SPATA9, ACP2, CD300E, NBEAL1, G3BP2,
DDX20, GFAP, RPS29, TBXAS1, NCAPG, IDS, APOF, LETM1, COA6, DENND4C, MYO9B, CCT6B, NDUFA5, ACOX1, HSPG2, GPHRB, LMTK3, FLT1, DOCK6, SYTL1, CIRBP, PSPH, RPS28, SPTB, OXR1,
BRD7, DOK1, ERG28, VAPA, RAD9A, ATAD3A, PPCDC, PPP2R2D, RPS3A, GINS2, DCTN5, STRBP, UBE2D2, HMGN3, SNX5, ARL3, GNPDA1, MAP2K5, MEX3C, MROH2B, HOMER1, EIF3M, TRAPPC6B, C2orf68, FERD3L,
ZNF581, HSPB6, IQGAP1, CSNK2A2, AOPEP, SAMD10, PIP5K1C, LRRC4C, MSRA, WASHC3, SDHC, BST2, CFAP91, DNAJC15, SF1, LST1, ADAMTS15, TAGLN3, CUBN, MT-ND4, IMMT, DST, RAB12, SAMSN1, SLC31A2,
TTN, SMAD1, HLA-DMA, PPP1R15A, COG6, EZH1, H2AC12, GLRX2, NSMCE3, RNF213, ZBTB22, ADM, FAM25A, OTUB1, KIAA1143, SLC25A12, OSBPL10, CFAP97D1, RASGRP4, FCN2, PKLR, DKC1, C12orf57, MLKL, OR2AE1,
RBL1, SAFB, NNAT, GBP7, HSPA8, PJA2, ARRB2, FRAS1, COX19, PIP4K2B, GTF2H1, GNAI1, NBR1, GOLGA6L2, HKDC1, FKBP3, KHDRBS2, FAM111B, PBXIP1, TNRC6B, RNF44, PRKACG, RABIF, SCNN1A, SFXN1,
GABPB2, GNB2, FGL2, DCPS, MT3, ROGDI, ASB8, DDX19A, GLYR1, TTYH2, TRIM63, UTP18, CEP57L1, MIS18BP1, SLC38A10, EIF2B2, RAB29, MAT2A, LZIC, DDX55, HNRNPH1, CASK, APCS, WDR82, H2AC8,
HMGN4, POFUT3, MNDA, RBMXL2, YY1, TSC22D3, CABIN1, LRPAP1, JUP, FBXO3, PPP1CA, CFAP53, STEAP4, ERAP1, CDK9, RUBCN, AADACL4, ATP6V1B1, YBX2, EXOSC7, SH3BP2, BASP1, SIRAL1, H2AC16, ITGAD,
TNFAIP2, MMP1, TCIRG1, RARS1, CD300LF, DVL1, MACROD1, AGR3, S100A11, ASIC2, GPLD1, UBR3, CXorf38, BIVM, GHDC, YTHDC1, LRCH4, USP17L26, LALBA, H3C12, DIS3L, MASP1, MARF1, COL6A1, SRI,
REC114, PGLYRP2, C2orf69, MAN1B1, CCDC62, DUS2, OSBPL8, HLX, SULT1A1, CDC73, H1-2, MCU, IPO7, AGXT2, STAT5A, HORMAD1, DOHH, POP4, ZNF213, ZNF554, SLC25A11, OXCT1, CCDC92, MAPKAPK2, PRDX5,
SLC16A3, UCKL1, DPM1, PSAP, DHX16, CFP, CD300A, THOC5, RGPD5, SOD1, PLEKHM2, HLA-DMB, ARPC1A, MATR3, TAB2, MRPL15, KIF7, PP2D1, MUS81, BECN1, XRCC5, DNMBP, COPS7A, DUSP2, COQ10B,
MRPS28, TSG101, POLD2, ATP6V1A, GNB1L, GNAI2, MYL9, C11ORF48, TOP2B, WDR41, COPS9, PTTG1IP, HLA-C, PGP, NRBF2, GSTM2, TLR2, RNASE6, CSF2RB, MTM1, NIPSNAP3B, IER2, RPS6KA6, PRPF8, COPB2,
LIMS1, ITCH, TTC14, SNRPD1, UQCRB, COMMD1, IQCC, ANKRD13D, MMGT1, ALDH18A1, DDX1, MTRES1, AP3B2, RTBDN, BUB3, POP5, TBC1D1, AMPH, RTN4IP1, TNNC2, HEATR5B, ARVCF, TMUB1, AP2S1, PSMD4,
SLC26A7, CTDP1, PYGM, XPNPEP1, LYSMD1, UEVLD, FUBP3, P4HB, ARHGEF40, ADISSP, GAS7, ABAT, MAPK9, NCF2, ZGPAT, VPS13C, GUK1, CAPNS1, SGTB, RAB32, CCM2, KLKB1, ACADS, DNASE1L1, GUCA2A,
GSPT1, COL5A1, LDHAL6A, CBX3, CCDC47, PILRA, TRAPPC6A, ATP6V1G2, STK40, ADD2, CPS1, MANF, MFNG, ATP13A4, NDUFS8, TAOK2, GUCD1, FCRLB, SLC11A1, KRT19, MCEMP1, MTFR1L, CPNE6, SNHG32, PRDM15,
SAC3D1, SNAPIN, CPSF2, GOLM1, SHKBP1, SH3GLB1, KRAS, LAMB4, TRIM22, LTAP1, MYO18B, RPL24, NOMO3, TAP1, ADAP2, VAMP5, ARHGEF4, KPNA3, OARD1, GABARAPL2, PPP3R1, TUBA3E, RCBTB1, PLEKHJ1, ACAA1,
PHTF2, H2BC17, CCNDBP1, CYP27A1, NCEH1, SIRT3, CYRIA, NKTR, HEXIM1, EBAG9, NARS2, EPB41L5, C18ORF21, GCA, GALNT6, NPM1, UBAP1, WASF2, DNAJC13, BTBD1, SASH1, ATAD2B, RABGGTA, TSC22D2, UPF3A,
TRAPPC4, GAPDH, URM1, SLC12A7, PEBP4, PUDP, ATRX, LPIN2, EIF5B, KRT79, STOM, NREP, MORF4L2, RFC4, CDK20, RHOC, ADD3, KDM3B, RAB7A, RGS22, PTGR3, GLT8D1, E2F3, AGAP3, MITF,
SLC27A3, HDHD2, LILRA2, RCOR2, RBM47, SEPTIN11, ATP5MF, PPIL3, YY1AP1, CSF2RA, CCDC85B, ATP10D, GCC2, NPRL2, CSGALNACT2, EPS15L1, ITGAX, SLC39A6, MAPK7, PPIL1, ITIH2, CARD14, CCT2, LDHAL6B, ZDHHC7,
ZNF28, WDR7, UBA2, ACSS2, HNRNPM, NFKBIA, RGS2, HDAC3, BAP1, AAMDC, FBXL14, PHPT1, POLG, U2AF1L4, RELA, AMT, CLEC4A, ISOC1, NCBP1, PYGO2, MTMR3, LGALS1, SULT4A1, MYH11, SLC50A1,
SLC35A5, SPACA7, SPAG7, LUC7L, MORF4L1, CYCS, VIPR1, AP2A2, NAPA, GLRX5, ERLIN2, ANTXR2, FASTKD4, SELENOT, DEF6, H2BC7, TBPL1, HTT, ARMC6, PADI4, PRKACB, BZW2, NRBP1, HSPA1L, SMAP1,
AFG2A, ATP6V0A1, REL, PDE6D, CES1, P2RX7, MARCHF7, CYB5B, ABRAXAS2, PCYT1B, TPRN, CRIP1, ZNF212, SNRPN, PTGS2, RNH1, AP2A1, POTEH, LYSMD4, PRPF31, TMX4, EIF3K, NUDCD1, GDF15, CNOT9,
RHBDD3, OS9, SRSF6, EP400, MYO1D, THBS2, SRGAP2, SOS2, LMAN1, MRPS35, NOL4L, ZNF30, TOR4A, PCK2, RAC1, TUBB, EIF4E1B, ATRAID, ARL11, BRI3BP, ERAP2, STAT4, UBA6, MED4, CIAO1,
REX1BD, BCCIP, PSMB3, LGALS12, GXYLT1, TCOF1, TM6SF2, GPBP1, JMJD7, DAGLB, KEAP1, ZNF652, XRN2, EXOC2, NAA16, OCSTAMP, BMERB1, IMPA1, ERO1B, TSPAN3, PSMB6, GTF2A2, EGFL7, RBMS3, SFN,
INTS2, MAP3K12, ARFIP2, MAVS, CITED2, MRPL33, SLC25A19, DDT, HS1BP3, ARMC10, OPA3, PAK4, HAVCR2, DDX47, CRYBG1, DNAJB12, RNF7, KATNIP, ATP2B1, TUBB2B, GLUL, HNRNPDL, SF3A3, AUP1, CREG1,
HNRNPA3, RHBDF2, STAT5B, GPX1, SAPCD1, PDLIM7, 61E3, ANKK1, CERT1, UHMK1, SFXN3, SPPL2A, RAP1B, SBNO2, GMIP, NPHP3, DNAJC25, DNAJC1, KPNA4, CSTF2T, S100A8, SBF2, DNM2, IGFBP6, HCAR2,
DNAJB11, ZFYVE19, SOCS3, RAP2A, ETHE1, ERV3-1, RPL29, ABHD18, DNASE1, DAZAP2, RAB8B, RMND5A, DCAF7, CELF3, CARD6, CRTAP, NADSYN1, CD2AP, KCTD7, GUCY2F, CSK, TNFAIP3, MTDH, YS003, LRRC8A,
IMPA2, ENY2, RNF4, PTPRJ, ENO2, MBD3, BICRA, IPO4, PDCD6, GCLM, CAMK1, GLIPR1, DGLUCY, TMEM127, OR5T3, LACTB, PRAG1, RNF34, RSPH10B, MARCHF8, MRPL44, GNL3, IGSF9, ALOX5AP, BCAT1,
TJP3, TK2, NAA38, KLHDC3, ARR3, SUSD6, FCSK, BYSL, ANKRA2, SLC25A15, COPS6, FIBP, BCL6, PNPLA6, PIEZO1, LDLRAP1, CFAP44, ISLR, CBFB, RAP2B, YIPF3, CDKN1C, NBEA, CELF2, LRRC14,
TLE4, CES2, GFOD2, HAX1, EHD3, FUS, DHX32, TIMM8A, HPRT1, DYRK1B, SLC66A2, OAZ2, UNC13A, SEC13, GNB1, MICU1, TYK2, CHMP4B, MED16, TMEM196, CDC50A, FTH1, SSR1, YARS2, C1orf162,
PRKAG1, ACTG1, APBA1, GMPPB, PTPN9, HCCS, KLF2, FHL1, ERO1A, PGM1, DLAT, RPF2, MAGI3, UBB, ENO3, NLK, NAGA, CERK, U2AF2, NOLC1, C8G, FAM153B, XAB2, HGSNAT, UGCG,
ZBTB44, MRE11, HYI, FBXO41, POLR2I, TMEM147, C12orf76, MYCBP, STMN1, PON2, NMNAT1, DEFA3, LRRFIP2, SNRPD2, STK17B, MT-ATP6, POLL, B4GALT7, NNT, EMC2, GATD3, CALM2, RRP12, DENND1C, ELOC,
TRAK2, RSF1, UBAP2, TMEM92, BDH1, PSMA6, MLX, NT5C1B, HDDC2, APOBEC3B, CLK1, PLCB3, MBD4, LAMP2, VRK1, UTP14A, CELF1, VPS37C, PLEK, KRT86, MYO5C, IL10RB, CD14, CIB1, KRT72,
MFSD1, SMARCC2, CAPZA1, GALNTL6, CAGE1, NOD2, CLPX, HSPBP1, SGIP1, ZNF76, SMPD4, TUBB6, ASH2L, TRIM14, UBQLN2, P2RY6, PJVK, CA14, RETN, AFG3L2, KDELR1, SYCN, LRPPRC, COX6B1, SLC15A4,
POTEC, ZNF485, GGA3, NDUFA13, SSU72, DDX50, SLC25A40, CDK11A, MYRF, H1-1, ECM2, MYOM1, SCRN2, SDF2L1, TMSB4X, PPT2, CRISPLD2, EIF5A, GTF2E2, TANGO6, E7EQL1, PLAUR, SLC25A24, ATP8A1, TRAPPC8,
CBFA2T3, KRT32, ZIC2, FAM91A1, SEC23B, RIC8A, ID1, GM2A, NDC1, PLEC, H1-6, ADH4, KCTD8, RPS7, ZC3H15, GIPC1, CMAS, TMEM117, UBTF, CEBPE, KRT8, GSTM5, TESC, PIP, CEACAM4,
ZFAND2B, LDHC, ZNF136, ANKS1A, DUSP1, SEM1, C1orf141, LAMTOR4, SULT1A4, FER1L6, KCNH6, PRDX4, COL24A1, NPPA, H3-5, ARHGEF1, RPE, NLRC4, MTMR4, NACC1, GFPT1, RAB5A, RCN1, TCEA2, SPTSSA,
TRAPPC5, FKBP5, H2AC20, ZNF624, NDUFA1, PDE12, CCNC, C14orf39, RPS16, IRX3, AKR7A2, ZNHIT1, NOP10, SERPINH1, GRK3, REV1, FOLR1, MRPS10, IWS1, TMBIM1, PAQR6, NOX3, TTC7A, PTX3, PREPL,
LGALS8, ARRDC1, DDX19B, HIGD1A, NLRX1, CPNE2, TMED4, MRPL48, YTHDF1, DRAM2, DERL2, TRABD, AAMP, ITPK1, RNF187, VAMP8, RPL6, TPP1, CREB3L2, BUD23, PGM5, ACTR3C, RBP4, DHX40, NUDT3,
CREBBP, DERA, VWA5A, CCDC102B, PEX11B, RABGAP1, ATMIN, RPL7, DR1, TYW5, H2AX, C6, FBXL5, KRT6B, APOO, H4C5, GPC5, WIPF2, RAB11FIP2, BTG2, SHOC2, ITGB7, JCAD, SSH1, CDC42BPA,
SPTBN2, RPL8, DACH1, ERC1, SHISA5, IRF6, AKT1, ZRANB2, GHITM, THOC7, SERP1, RNPS1, ARHGAP1, C9orf72, DEF8, PFKFB4, RNF139, PRICKLE4, SIGLEC10, DHRS1, IFNK, PTPRQ, APPL1, UBL3, SAMM50,
PIP4K2A, WIPI2, S100A9, FAM25BP, NHERF1, PANK2, LTA4H, ATG2A, SERTAD2, MSH6, MT-ND1, RIPOR2, CDC42SE2, ZCCHC8, SNX1, ACADVL, SNX22, CALCOCO2, DDX18, CLASRP, SLC35A3, MS4A6A, HNRNPF, ADAMTSL3, HNRNPA1L2,
FBLN1, ZCCHC24, WNK3, DDX24, FEN1, PLXND1, PTBP2, LPAR3, C6orf62, DRG1, IDH3B, DPP10, SH3D19, ARHGEF17, NDUFV3, RPRD2, CGGBP1, GBP2, EIF1, SLC25A5, SORL1, RIPOR1, PYCR3, TIMM23B, STX10,
NDUFB7, ELAVL3, FUBP1, QTRT2, TMTC1, TNRC6A, RAB24, RSPH4A, IFRD1, ALKBH1, SMIM29, EHBP1, TMCO1, RAB33B, TMEM59, ITM2B, MKRN1, IGFBP5, HS3ST3B1, UNC45A, GET1, IMPDH2, CAPN12, NCALD, VPS35L,
POR, PSMB8, KATNA1, STK39, CCNP, VARS1, HMGB1, DMRTB1, SMAP2, SMN1, CACNG6, ZFP36L2, GPAT4, SREK1, RPL39, STAM2, SP3, ANKHD1, STX16, SEC14L1, DNTTIP2, PCBD2, NDUFA11, WNT10B, MOSPD3,
HSPA6, SHMT2, TBC1D17, SH3TC1, MLXIP, PIKFYVE, SCFD2, SSRP1, LMBR1L, RBBP8NL, DPEP2, IL18, HLA-DRB5, DPYD, MARK1, LUZP1, CAPN2, DDX23, H2BC21, RARS2, PLS1, ORM1, CAMTA1, CCDC120, FKBP15,
ATG12, SKP1, CENPL, SNRNP27, CNPY2, MIEN1, EIF2S3B, CEMIP, RCOR1, MMRN2, GOLM2, PPP1R2, TBC1D8B, TIRAP, DOK3, GRAMD4, HNRNPA0, AREL1, AC092811, MPHOSPH6, TP53BP1, PSMD3, ZNFX1, GTF3C4, RNF115,
GTF2E1, XBP1, HEATR4, PEF1, HMOX2, H2AC21, EIF4G2, AARS1, ST3GAL5, CHCHD4, CACNA2D3, TOX4, DGCR6, P2RX1, CCDC9, LRRFIP1, SETD1A, USP9X, VMA21, U2SURP, HINT2, NUP85, RBM42, PRKG1, SEMA4D,
TTBK1, PTGER4, SHTN1, RCC2, CCT7, NDUFS1, NRF1, CPNE9, MLF2, MORC2, ADIPOR1, GALNT16, RNF144A, LAMTOR5, CFHR3, NOTCH2NLA, PSTPIP2, LRRK1, SECTM1, ATP2A3, RCE1, ALB, FLI1, SLFN12, PPIAL4G,
ARHGAP22, KANK3, RAPGEF3, SRP54, PRSS57, CDAN1, IER5, HNRNPK, FOXL2, ATP2B4, ZBTB4, GCOM1, ZFP42, ARPC4, HEXB, HABP2, CDV3, CLNS1A, PITRM1, GLO1, ABCB10, DNAJC8, BAZ1A, SMG8, ITGA1,
PRKACA, TMEM214, PTS, MAFK, MGAT2, YEATS2, POM121, CDK12, SEH1L
